Organism: Saccharomyces cerevisiae S288C
Source: Gene Ontology annotations
Aspect: molecular function
Evidence codes: IDA direct assay; IMP mutant phenotype; RCA reviewed computational analysis

Genes annotated directly (3):
- CAB3: contributes to, IDA PMID:19915539; IMP PMID:19915539 | enables, RCA (part of coenzyme A biosynthetic process; occurs in cytosol; has input hydron; has input N-[(R)-4-phosphonatopantothenoyl]-L-cysteinate(3-); has output carbon dioxide)
- SIS2: contributes to, IDA PMID:19915539; IMP PMID:19915539 | enables, RCA (part of coenzyme A biosynthetic process; occurs in cytosol; has input hydron; has input N-[(R)-4-phosphonatopantothenoyl]-L-cysteinate(3-); has output carbon dioxide)
- VHS3: contributes to, IDA PMID:19915539; IMP PMID:19915539 | enables, RCA (part of coenzyme A biosynthetic process; occurs in cytosol; has input hydron; has input N-[(R)-4-phosphonatopantothenoyl]-L-cysteinate(3-); has output carbon dioxide)

Complexes and other annotated entities (1):
- Phosphopantothenoylcysteine decarboxylase complex: enables, IDA PMID:26514574

GO term: phosphopantothenoylcysteine decarboxylase activity
Catalysis of the reaction: N-[(R)-4-phosphonatopantothenoyl]-L-cysteinate + H+ = CO2 + pantetheine 4'-phosphate.
Identifier: GO:0004633
Parent terms: is a carboxy-lyase activity
